divalent metal ion transport (GO:0070838)
Caenorhabditis elegans, WormEnrichr library GO Biological Process 2018

Set type: genes annotated to a Gene Ontology biological process

Genes (13):
- spe-41 (Transient receptor ion channel domain-containing protein)
- unc-105 (Degenerin-like protein unc-105)
- cnnm-1 (Metal transporter cnnm-1)
- mca-3 (Calcium-transporting ATPase)
- nipa-1 (Magnesium transporter NIPA2)
- hop-1 (Presenilin hop-1)
- pmr-1 (Calcium-transporting ATPase)
- pkd-2 (Polycystin-2)
- egl-19 (Voltage-dependent L-type calcium channel subunit alpha)
- unc-2 (Voltage-dependent calcium channel type A subunit alpha-1)
- Y41E3.8 (Glycine Rich Secreted Protein)
- sel-12 (Presenilin sel-12)
- mca-1 (Plasma membrane calcium-transporting ATPase mca-1)
